# sst chodl GABAergic interneuron, allen brain

Organism: Homo sapiens
Source: Human Reference Atlas ASCT+B tables
Organ: allen brain

Gene markers (4):
- ARHGAP24 (Rho GTPase activating protein 24)
- GULP1 (GULP PTB domain containing engulfment adaptor 1)
- NPY (neuropeptide Y)
- STAC (SH3 and cysteine rich domain)
